Gene list: fatty acid elongase activity (GO:0009922)
Species: Caenorhabditis elegans
Database: WormEnrichr library GO Molecular Function 2018
Set type: genes annotated to a Gene Ontology molecular function

Genes (9):
- elo-6 (Long chain fatty acid elongase 6)
- elo-5 (Long chain fatty acid elongase 5)
- elo-3 (Putative fatty acid elongase 3)
- elo-2 (Long chain fatty acid elongase 2)
- elo-1 (Long chain fatty acid elongase 1)
- elo-8 (Elongation of very long chain fatty acids protein;Very-long-chain 3-oxoacyl-CoA synthase)
- elo-7 (Elongation of very long chain fatty acids protein)
- elo-9 (Elongation of very long chain fatty acids protein)
- elo-4 (Putative fatty acid elongase 4)
